Organism: Mus musculus
Source: Alliance of Genome Resources curated wild-type expression
Aspect: anatomical structure

Genes expressed here (23):
- Gys1 (glycogen synthase 1, muscle): (TS27, immunohistochemistry) PMID:41518429; (TS28, immunohistochemistry) PMID:41518429
- Sox2 (SRY (sex determining region Y)-box 2): (TS28, immunohistochemistry) PMID:41518429
- Muc19 (mucin 19): (TS28, immunohistochemistry) PMID:30305288
- Itga6 (integrin alpha 6): (TS27, immunohistochemistry) PMID:8409377
- Krt13 (keratin 13): (TS28, immunohistochemistry) PMID:29181608
- Kit (Kit proto-oncogene receptor tyrosine kinase): (TS28, immunohistochemistry) PMID:30305288; (TS27, immunohistochemistry) PMID:30305288
- Muc13 (mucin 13, epithelial transmembrane): (TS28, immunohistochemistry) PMID:39217171
- Krt19 (keratin 19): (TS28, immunohistochemistry) PMID:29181608
- Krt5 (keratin 5): (TS27, immunohistochemistry) PMID:30305288; (TS27, immunohistochemistry) PMID:29181608; 2 more
- Krt4 (keratin 4): (TS27, immunohistochemistry) PMID:29181608; (TS28, immunohistochemistry) PMID:29181608
- Krt18 (keratin 18): (TS28, immunohistochemistry) PMID:29181608; (TS27, immunohistochemistry) PMID:29181608
- Krt7 (keratin 7): (TS27, immunohistochemistry) PMID:29181608; (TS28, immunohistochemistry) PMID:23789091; 1 more
- Acta2 (actin alpha 2, smooth muscle, aorta): (TS27, immunohistochemistry) PMID:30305288; (TS28, immunohistochemistry) PMID:30305288; 1 more
- Pygb (brain glycogen phosphorylase): (TS27, immunohistochemistry) PMID:41518429; (TS28, immunohistochemistry) PMID:41518429
- Cdh1 (cadherin 1): (TS28, immunohistochemistry) PMID:21203896; (TS28, immunohistochemistry) PMID:30305288
- Krt8 (keratin 8): (TS27, immunohistochemistry) PMID:29181608; (TS28, immunohistochemistry) PMID:29181608
- Flcn (folliculin): (TS28, knock-in reporter) PMID:19843504
- Aqp5 (aquaporin 5): (TS27, immunohistochemistry) PMID:21203896; (TS28, immunohistochemistry) PMID:21203896
- Egf (epidermal growth factor): (TS28, immunohistochemistry) PMID:39217171
- Mki67 (antigen identified by monoclonal antibody Ki 67): (TS27, immunohistochemistry) PMID:29181608; (TS28, immunohistochemistry) PMID:29181608
- Aqp11 (aquaporin 11): (TS28, RNA in situ) PMID:20156259
- Krt14 (keratin 14): (TS27, immunohistochemistry) PMID:29181608; (TS27, immunohistochemistry) PMID:30305288; 3 more
- Lama5 (laminin, alpha 5): (TS28, immunohistochemistry) PMID:14568553; (TS27, immunohistochemistry) PMID:14568553

Structure: submandibular duct
Identifier: EMAPA:35833
Parent terms: is a salivary duct; part of submandibular gland
